Relations of Homo sapiens CTSS in MSigDB transcription factor motif sets, through Pathway Commons

CTSS has its expression controlled by ETS2; ETV4; ETV7; GABPA; GABPB2; IRF1; IRF8; SREBF1.